Set: Gingival fibromatosis
Species: Homo sapiens
Database: Enrichr library Jensen DISEASES
Set type: genes associated with a disease
Resource: http://diseases.jensenlab.org/

Genes (13):
- CACNA2D3 (calcium voltage-gated channel auxiliary subunit alpha2delta 3)
- TMCO1 (transmembrane and coiled-coil domains 1)
- RASA2 (RAS p21 protein activator 2)
- SOS2 (SOS Ras/Rho guanine nucleotide exchange factor 2)
- KCNQ1DN (KCNQ1 downstream neighbor)
- SPRED1 (sprouty related EVH1 domain containing 1)
- LZTR1 (leucine zipper like post translational regulator 1)
- FAM20A (FAM20A golgi associated secretory pathway pseudokinase)
- SLC35F6 (solute carrier family 35 member F6)
- RASA1 (RAS p21 protein activator 1)
- THUMPD2 (THUMP domain 2 tRNA and snRNA guanosine methyltransferase)
- HBG2 (hemoglobin subunit gamma 2)
- SOS1 (SOS Ras/Rac guanine nucleotide exchange factor 1)
